microRNA set: SYPL2
Species: Homo sapiens
Database: miEAA, NPInter mature

microRNAs (1):
- hsa-miR-615-3p
